Gene list: HEMATOCRIT
Species: Homo sapiens
Database: Enrichr library GWAS Catalog 2025
Set type: genes mapped to variants associated with a trait
Resource: https://www.ebi.ac.uk/gwas

Genes (369):
ABHD12, CTDSP2, L3MBTL3, EXD1, GATA5, PCK1, ATXN10, SENP1, ZBTB7B, FLVCR1, SMAD7, TBX6, POP7, HLCS, KLHL29, MYH9, SSH2, MBLAC1, SLC39A8, AAK1, POMP, SLC14A2, VAV2, LIPC, PHGDH,
LINGO4, PFKL, WBP1L, EDN1, CTDSPL, SHROOM3, SALL1, TMPRSS6, HK1, CCDC17, MTX1, TRMT112, MARK4, TTBK2, FRMD4A, METRNL, ERG, DNAH2, DENND2B, AK1, ESRRG, PDGFC, ACSBG1, BCAS3, TMC6,
UBE2E2, SLC9A7, TM6SF2, HBS1L, EGLN2, LRIG3, SLC15A2, ARID2, CBX7, MET, VEGFA, CROCC, PRKAG2, PDGFRA, VLDLR, FCGR3B, NOSIP, GMDS, RAB4B, BDNF, H4C3, RUNX1, ABCC6, PROX1, PPARG,
MTMR3, WWOX, DZANK1, FEM1B, AKR1C4, AHCYL2, HPR, PLEKHA6, CTSZ, ASB16, FUT8, SHLD2, HNF4A, KLF7, FAM9B, ESR2, COBLL1, ASB3, ETV6, HOXD11, GDF2, SLC7A5, STAB1, MEF2C, TFCP2L1,
SMAD6, KALRN, VMP1, RGS3, ATP8B1, DNAJA4, WNT3, STARD13, CACNA1C, BCLAF3, LTBP4, DMC1, ACMSD, RGS14, ZFP36L1, CEP164, HYDIN, ZFPM1, OASL, FGD5, NFE2L1, DNAJC8, PRKCE, SPI1, ATXN2,
MYRF, EPO, NYAP1, ARHGEF40, GPATCH2L, ING5, AUNIP, PGM2L1, LIN54, MEIS1, WNT7A, GLIS3, ARHGAP15, PKHD1, UBE2L3, MYB, RANBP10, RIGI, SLC17A3, ZNF12, PIEZO1, CXCL12, SBF2, BICC1, DCDC1,
DPEP1, HTR4, NT5DC2, LRRC47, ACO1, BEND7, DNM3, PLEKHG1, ACVRL1, RIPK3, TMCC3, AGMAT, UGT8, STK36, MECOM, NCOA7, PDE9A, PPP1R1B, GCKR, DYNC2LI1, FCGR2A, HDDC2, UNCX, RSPO3, ADGRL4,
ZC3HC1, FCGR3A, HFE, RAI14, ATP5MG, GNB2, ANKFY1, AP3D1, THADA, ZBTB38, CCDC157, NOTCH4, ZC3H4, KCNN4, PLCB1, ALDH1A2, COPZ1, ULK4, RBKS, ARHGEF3, TP53BP1, GADD45G, PFAS, BCORL1, NREP,
FMN1, ZNF345, NRIP1, HLF, SMAD3, ABCA6, NR2E3, B4GALT1, HLA-DQA1, DARS2, MPRIP, LRRD1, FBLN1, RCN3, MAML2, TFR2, DHX38, PRKAR1B, PRDM16, PTPN2, MFSD2A, SUSD1, ABO, MAMLD1, MAST2,
RERG, EGLN1, ITGA1, GAS6, SAE1, ARHGAP10, ITGB6, TMEM163, GSTA1, KIT, ZYG11A, NR5A2, DLEU7, APOA5, NDUFAF6, FAM9A, PNPLA1, RPS15, PFKM, ACVR1B, TRPS1, HLA-A, NRG1, SIM2, TOX3,
TMEM258, TFAP2B, TH, A4GALT, DHRS3, AMPD3, DNAJC13, FAM13A, SNRPA, CLCNKB, OSMR, CCDC12, SOX6, SLC20A2, CLDN14, PKLR, IRAG1, HKDC1, TXNL4B, HLA-DRB1, TTC13, FBXO21, GPRC5A, IRS2, KCNK3,
ORAI3, HBB, EGLN3, NHERF2, SLC34A1, NASP, PEX6, WNT7B, SLC16A7, FCGRT, NFAT5, DUSP14, PDE10A, GCGR, BMAL1, NT5DC1, ARID1B, EPB41L5, SPATA33, SMARCD3, RORA, PKDCC, CGNL1, DOT1L, CDK5,
RAD51B, MLLT3, SORBS1, TDRD12, ZBTB10, FANCC, EXOC3, RALGAPA1, AGFG2, PTBP1, FADS2, ZNF641, FBRSL1, DPF3, SRSF4, SMIM1, SLC40A1, PPARGC1A, SPIRE1, PRRG2, CALD1, MITF, MIDN, PLAC1, TRIM26,
RNPEPL1, ZNRF3, ANKRD17, UGT2B10, ADH1C, PNPLA3, PSD4, KCNH1, CTIF, PARP11, SH2B3, TMEM176B, CRHR1, ARHGEF15, LRMDA, HDGFL2, SPO11, RREB1, DLG4, GTF2B, RAPH1, ITPR1, ZNF829, GPR75-ASB3, R3HDM2,
MICALL2, EEF1AKMT2, ACTL6B, FZD5, PXK, TERT, NRG4, SPRTN, EPAS1, SH3GL1, KIF1B, NFKBIL1, BCL11B, AFF1, H1-6, CCDC27, CNOT9, ZMIZ2, RNLS
